GO term: iron incorporation into metallo-sulfur cluster
Species: Arabidopsis thaliana
Database: Gene Ontology annotations
Description: The incorporation of iron into a metallo-sulfur cluster.
Identifier: GO:0018283
Synonyms: iron incorporation into metallo-sulphur cluster
Parent terms: is a iron-sulfur cluster assembly; is a metal incorporation into metallo-sulfur cluster
Aspect: biological process
Evidence codes: IDA direct assay

Genes annotated directly (1):
- CPNIFS (chloroplastic NIFS-like cysteine desulfurase): acts upstream of or within, IDA PMID:15480755
